microRNA set: HMGXB4
Species: Homo sapiens
Database: miEAA, miRTarBase mature

microRNAs (45):
hsa-miR-1277-5p hsa-miR-493-5p hsa-miR-129-5p hsa-miR-557 hsa-miR-149-3p hsa-miR-221-3p hsa-miR-4496 hsa-miR-4756-5p hsa-miR-3154 hsa-miR-1321 hsa-miR-6883-5p hsa-miR-3174 hsa-miR-19b-1-5p hsa-miR-106a-3p hsa-miR-3924 hsa-miR-6785-5p hsa-miR-19a-5p hsa-miR-507 hsa-miR-323a-3p hsa-miR-19b-2-5p hsa-miR-5011-5p hsa-miR-450b-5p hsa-miR-3141 hsa-miR-30c-5p hsa-miR-27b-3p
hsa-miR-190a-3p hsa-miR-4739 hsa-miR-3680-3p hsa-miR-4261 hsa-miR-4716-3p hsa-miR-4693-3p hsa-miR-2052 hsa-miR-6809-5p hsa-miR-4528 hsa-let-7a-2-3p hsa-let-7c-3p hsa-miR-297 hsa-miR-27a-3p hsa-miR-218-5p hsa-miR-567 hsa-miR-5586-3p hsa-miR-4728-5p hsa-miR-186-5p hsa-miR-3163 hsa-let-7g-3p
